Organism: Drosophila melanogaster
Source: Gene Ontology annotations
Aspect: biological process
Evidence codes: IBA biological aspect of ancestor

Genes annotated directly (1):
- ZnT86D (Zinc transporter 86D): involved in, IBA

GO term: zinc ion import into Golgi lumen
The directed import of zinc(2+) from the cytosol across the Golgi membrane into the Golgi lumen.
Identifier: GO:1904257
Synonyms: cytosol to Golgi apparatus zinc transport; zinc II ion import across Golgi membrane; zinc ion import across Golgi membrane; zinc ion import into Golgi apparatus; zinc(2+) import across Golgi membrane
Parent terms: is a zinc ion import into organelle; is a cytosol to Golgi apparatus transport
